hsa-miR-1269b
Homo sapiens, Harmonizome dataset TargetScan Predicted Nonconserved microRNA Targets

Link: http://www.targetscan.org/cgi-bin/targetscan/vert_70/targetscan.cgi?mirg=hsa-miR-1269b
Set type: microRNA
Association: target gene-microRNA associations predicted using nonconserved miRNA seed sequences
Measurement: association by computational motif search

Genes (297):
FABP2, PM20D2, SLC2A2, CYSLTR1, FOXE1, PSG5, PSG3, CCL11, KEAP1, MXD3, GPR65, SYNDIG1, P2RX2, MSRA, PSG11, NAPEPLD, PDE1A, ABCC4, MYO5B, BPTF, TTF2, CLMB, ADCY3, PSMA3, ZNF546,
YRDC, EIF5A2, MAP2, SYK, DENND5B, IQCJ, CREB5, PLB1, PPM1N, MED13L, GOLGA8B, OR51E1, LAG3, ZNF561, EYA2, USB1, FAM124A, PAPLN, ENPP1, ALKBH8, SPANXN5, GPR156, OSGIN2, XBP1, TAF5L,
ST6GALNAC1, SERPINB9, SPANXN1, RGS4, FSD1L, ZNF449, PTGER4, JPH3, RERG, NAV3, RPL13, DCAF12L2, RHOB, EFHD2, OPHN1, FAM117A, REST, RBFOX2, FAM117B, DOCK8-AS1, FAM120C, GLUD1, ITGAV, CCDC170, CAPN2,
CNNM3, MARF1, F2RL1, FCRL1, ANKIB1, ALKBH1, RHOBTB3, NIPAL4, TNFRSF8, SMO, LEMD3, MTCL2, TATDN2, PXN, B3GNT9, ARID5B, ARGFX, WDR41, LSAMP, RNF10, FLT1, DIP2A, ZCCHC24, ZFPM2, ARAP2,
KCNMB1, CRB2, GOLGA6L9, SMAD3, PKD2, DSTYK, EIF2B3, ELMO2, REG4, IGF2BP2, CNGA3, SPTLC2, NDUFAF7, MYPN, SUMF1, BRIP1, CT55, FAM167A, ALG1, PTAR1, NRXN1, ZNF611, LETMD1, ENOPH1, P2RX6,
CCDC62, RIOX2, PGRMC1, TPM4, SLC22A12, GARIN5A, CYP4V2, FBLN1, PTPN20, STK40, ELAVL2, MICB, ACAP2, ZPLD1, C6orf120, SOWAHA, KRT4, LIX1L, METTL2A, CA5B, BRCC3, DUSP13B, AFF1, ACVR1B, TRAK1,
BCL2L11, XRCC2, ZFP62, PCDHGA3, NTRK2, PCDHGA1, PCDHGA2, PCDHGA6, PCDHGA7, NFIL3, PCDHGA4, PCDHGA5, STAM2, PCDHGB4, PCDHGB6, ZHX1, PCDHGB7, PCDHGB1, PCDHGB2, PCDHGB3, PCDHGB5, PCDHGA10, TJAP1, MCFD2, PCDHGC5,
NRG1, PCDHGC4, PCDHGC3, PCDHGA11, PCDHGA12, SMIM14, CYP7B1, PCDHGA8, PCDHGA9, CLEC10A, GLO1, EPB41L3, ALPK2, PDE11A, CDH23, PPP1R17, SV2B, MET, RBMS3, ZNF595, ADAMDEC1, M6PR, LPGAT1, CX3CR1, MYO1H,
RDH10, PSMA5, ACTR6, GABRP, WSB2, TMEM144, AIDA, KBTBD7, ALG10, ASB5, RP1L1, C5, NFKBIZ, PAFAH2, RER1, AGK, ZNF84, CCND1, ZNF705A, ATP5MC3, ZNF626, LHFPL2, PRR14L, ZNF398, SIRPB1,
SGO1, TDRP, DACT1, HEATR5A, CA7, SLC10A2, MSL2, ITPRIPL2, BRD10, SLC38A2, MICOS10, INTS6, ZNF558, RIOK2, S1PR1, NFS1, PSMA1, KRR1, CFL2, TMEM119, MSR1, CNOT6L, RAD23A, CHST2, ZNF624,
CAP1, KRT24, TOMM20L, ARHGEF6, SLITRK1, CEP128, MAP4, ZNF648, AHCTF1, MARK4, HEMK2, IL33, KCNA1, ADAR, SLC25A21, NEK1, GLRA3, WWC3, CDHR3, P2RY6, GPR161, CERS3, SAMTOR, DSE, FBXO46,
CCDC191, AMT, DAPP1, AFAP1L2, MAPDA, CLEC2D, FILIP1L, PSMC2, ZNF800, BRD9, HGF, EMX2, USP40, XIRP2, LRP2, PCDH10, PTPN21, PPP1R12B, SLC4A10, CAB39, TNFRSF10D, AQP11
